Organism: Homo sapiens
Source: miEAA, GO Annotations indirect mature

microRNAs (92):
hsa-miR-106b-3p, hsa-miR-1202, hsa-miR-1227-3p, hsa-miR-1271-3p, hsa-miR-129-5p, hsa-miR-1343-3p, hsa-miR-1343-5p, hsa-miR-149-3p, hsa-miR-149-5p, hsa-miR-16-2-3p, hsa-miR-193b-3p, hsa-miR-195-3p, hsa-miR-214-5p, hsa-miR-3127-3p, hsa-miR-3145-5p, hsa-miR-3150a-3p, hsa-miR-3175, hsa-miR-3190-5p, hsa-miR-323b-3p, hsa-miR-324-5p, hsa-miR-3672, hsa-miR-3689d, hsa-miR-377-5p, hsa-miR-3926, hsa-miR-3972,
hsa-miR-4267, hsa-miR-4421, hsa-miR-4453, hsa-miR-4537, hsa-miR-4538, hsa-miR-455-3p, hsa-miR-4667-5p, hsa-miR-4700-5p, hsa-miR-4713-5p, hsa-miR-4722-5p, hsa-miR-4728-5p, hsa-miR-4755-3p, hsa-miR-4768-3p, hsa-miR-483-5p, hsa-miR-5006-5p, hsa-miR-508-5p, hsa-miR-5093, hsa-miR-5186, hsa-miR-548s, hsa-miR-550a-3-5p, hsa-miR-550a-5p, hsa-miR-550b-2-5p, hsa-miR-5699-3p, hsa-miR-580-5p, hsa-miR-6086,
hsa-miR-6134, hsa-miR-615-3p, hsa-miR-629-3p, hsa-miR-6499-3p, hsa-miR-6512-3p, hsa-miR-6514-3p, hsa-miR-6516-5p, hsa-miR-652-3p, hsa-miR-665, hsa-miR-6720-5p, hsa-miR-6732-3p, hsa-miR-6736-3p, hsa-miR-6742-3p, hsa-miR-6756-3p, hsa-miR-6763-5p, hsa-miR-6783-3p, hsa-miR-6783-5p, hsa-miR-6785-5p, hsa-miR-6811-3p, hsa-miR-6825-5p, hsa-miR-6832-3p, hsa-miR-6840-3p, hsa-miR-6849-3p, hsa-miR-6851-5p, hsa-miR-6852-5p,
hsa-miR-6864-3p, hsa-miR-6867-3p, hsa-miR-6880-5p, hsa-miR-6883-5p, hsa-miR-7-5p, hsa-miR-7106-5p, hsa-miR-765, hsa-miR-766-3p, hsa-miR-766-5p, hsa-miR-7847-3p, hsa-miR-7854-3p, hsa-miR-7977, hsa-miR-8055, hsa-miR-8089, hsa-miR-92a-3p, hsa-miR-939-3p, hsa-miR-939-5p

microRNA set: carbon monoxide binding (GO:0070025)
